# convergent extension involved in axis elongation

Organism: Xenopus laevis
Source: Gene Ontology annotations
Aspect: biological process
Evidence codes: IMP mutant phenotype

The morphogenetic process in which an epithelium narrows along one axis and lengthens in a perpendicular axis contributing to the lengthening of the axis of an organism.

Genes annotated directly (2):
- mak.L (male germ cell associated kinase L homeolog): acts upstream of or within, IMP PMID:16790480
- otx2.S (orthodenticle homeobox 2 S homeolog): acts upstream of or within, IMP PMID:16169711

Identifier: GO:0060028
Parent terms: is a convergent extension; part of axis elongation
